Organism: Homo sapiens
Source: Harmonizome dataset GO Biological Process Annotations 2023
Set type: biological process
Association: gene-biological process associations from curated gene annotations
Measurement: association by literature curation

Genes (35):
- STIL (STIL centriolar assembly protein)
- KIAA0586 (KIAA0586)
- MAP3K10 (mitogen-activated protein kinase kinase kinase 10)
- PKD2L1 (polycystin 2 like 1, transient receptor potential cation channel)
- TCTN2 (tectonic family member 2)
- TCTN3 (tectonic family member 3)
- SEPTIN2 (septin 2)
- ULK3 (unc-51 like kinase 3)
- HES5 (hes family bHLH transcription factor 5)
- DISP3 (dispatched RND transporter family member 3)
- ARL13B (ARF like GTPase 13B)
- IHH (Indian hedgehog signaling molecule)
- DHH (desert hedgehog signaling molecule)
- B9D1 (B9 domain containing 1)
- GLI3 (GLI family zinc finger 3)
- DISP2 (dispatched RND transporter family member 2)
- CC2D2A (coiled-coil and C2 domain containing 2A)
- TMEM17 (transmembrane protein 17)
- TMEM231 (transmembrane protein 231)
- STK36 (serine/threonine kinase 36)
- GPC2 (glypican 2)
- SHH (sonic hedgehog signaling molecule)
- DISP1 (dispatched RND transporter family member 1)
- HIPK1 (homeodomain interacting protein kinase 1)
- IFT56 (intraflagellar transport 56)
- PTCH1 (patched 1)
- IFT27 (intraflagellar transport 27)
- DYRK2 (dual specificity tyrosine phosphorylation regulated kinase 2)
- EVC2 (EvC ciliary complex subunit 2)
- TTBK2 (tau tubulin kinase 2)
- SMO (smoothened, frizzled class receptor)
- GLI1 (GLI family zinc finger 1)
- PTCHD1 (patched domain containing 1)
- HIPK2 (homeodomain interacting protein kinase 2)
- GLI2 (GLI family zinc finger 2)

Set: smoothened signaling pathway
A series of molecular signals generated as a consequence of activation of the transmembrane protein Smoothened. (Gene Ontology, GO_0007224)
Link: http://amigo.geneontology.org/amigo/term/GO_0007224
